# Atypical coronary artery disease

Organism: Homo sapiens
Source: miEAA, MNDR precursor

microRNAs (5):
hsa-mir-29b-1, hsa-mir-208a, hsa-mir-502, hsa-mir-215, hsa-mir-487a
